# Myeloid dendritic cell, Stomach

Organism: Homo sapiens
Source: CellMarker 2.0
Tissue: Stomach
Condition: normal

Marker genes (20):
- CCR7 (C-C motif chemokine receptor 7): reported as CD197; company (PMID )
- CD1A (CD1a molecule): company (PMID )
- CD1B (CD1b molecule): company (PMID )
- CD1C (CD1c molecule): company (PMID )
- CD207 (CD207 molecule): company (PMID )
- CD209 (CD209 molecule): company (PMID )
- CD4 (CD4 molecule): company (PMID )
- CD40 (CD40 molecule): company (PMID )
- CD80 (CD80 molecule): company (PMID )
- CD83 (CD83 molecule): company (PMID )
- CD86 (CD86 molecule): company (PMID )
- F4/80: company (PMID )
- HLA-DR: company (PMID )
- ITGA4 (integrin subunit alpha 4): company (PMID )
- ITGAM (integrin subunit alpha M): company (PMID )
- ITGAX (integrin subunit alpha X): company (PMID )
- LY75 (lymphocyte antigen 75): reported as CD205; company (PMID )
- MHC Class II: company (PMID )
- NRP1 (neuropilin 1): reported as CD304; company (PMID )
- PDCD1LG2 (programmed cell death 1 ligand 2): reported as CD273; company (PMID )

Cell Ontology: CL:0000782
